Organism: Homo sapiens
Source: DisGeNET, all sources
Class: Disease or Syndrome

Score 0.3 or more (34):
CACNA1A ATXN2 ATXN1 PPP2R2B ATXN7 FOXC1 GFI1 GRID2 GRM1 MME PRKCG SPTBN2 TRPC3 CACNA1G RUBCN STUB1 NOP56 AFG3L2 CIC TDP2 WWOX ANO10 CWF19L1 SNX14 SCYL1
ELOVL5 UBA5 RBM17 TTBK2 VWA3B SYT14 ATXN1L TGM6 CCDC88C

Score below 0.1, mostly text-mined (30):
ATXN3 PDYN LY6E CASP3 MPI TK2 BEAN1 AR BDNF CACNA1F CALB1 DAP GTF2H1 HSF1 HSPA1A HSPA1B DNAJB1 IL1B MYD88 PVALB ATXN8OS SLC2A1 SLC6A3 TNF TPO
SQSTM1 KHDRBS1 NUP62 DCTN4 TWNK

Disease: Spinocerebellar Ataxia Type 6 (disorder)
UMLS: C0752124
